Organism: Homo sapiens
Source: Harmonizome dataset GAD Gene-Disease Associations
Set type: disease
Association: gene-disease associations curated from genetic association studies
Measurement: genetic association by data aggregation from genome-wide association and other genetic association studies

Genes (11):
- IL1B (interleukin 1 beta)
- IL10 (interleukin 10)
- IL1RN (interleukin 1 receptor antagonist)
- TGFB1 (transforming growth factor beta 1)
- CYP3A5 (cytochrome P450 family 3 subfamily A member 5)
- VEGFA (vascular endothelial growth factor A)
- ABCB1 (ATP binding cassette subfamily B member 1)
- CCL2 (C-C motif chemokine ligand 2)
- CCR5 (C-C motif chemokine receptor 5)
- TNF (tumor necrosis factor)
- IL6 (interleukin 6)

Gene list: paediatric renal allograft
disease cluster belonging to disease group renal (Genetic Association Database)
